hindlimb morphogenesis (GO:0035137)
Mus musculus, miEAA, GO Annotations indirect mature

microRNAs (56):
- mmu-miR-669i
- mmu-miR-669j
- mmu-miR-223-3p
- mmu-miR-466k
- mmu-miR-675-3p
- mmu-miR-26a-5p
- mmu-miR-301b-3p
- mmu-miR-340-5p
- mmu-miR-190a-5p
- mmu-miR-466i-5p
- mmu-miR-758-3p
- mmu-let-7b-5p
- mmu-miR-669k-3p
- mmu-miR-3971
- mmu-miR-466c-3p
- mmu-miR-122-5p
- mmu-miR-324-3p
- mmu-miR-425-5p
- mmu-miR-19b-3p
- mmu-miR-466m-3p
- mmu-miR-511-3p
- mmu-miR-466f-3p
- mmu-miR-376b-3p
- mmu-miR-1b-5p
- mmu-miR-381-3p
- mmu-miR-466p-3p
- mmu-miR-466q
- mmu-miR-15a-5p
- mmu-miR-344b-3p
- mmu-miR-10b-5p
- mmu-miR-466l-5p
- mmu-miR-124-3p
- mmu-miR-466d-5p
- mmu-miR-181a-5p
- mmu-miR-465a-5p
- mmu-miR-3101-5p
- mmu-miR-9-5p
- mmu-miR-669h-3p
- mmu-miR-465b-5p
- mmu-miR-503-5p
- mmu-miR-467f
- mmu-miR-136-5p
- mmu-miR-466o-3p
- mmu-miR-669f-3p
- mmu-miR-669c-3p
- mmu-miR-3065-5p
- mmu-miR-27a-3p
- mmu-miR-448-3p
- mmu-miR-1192
- mmu-miR-17-5p
- mmu-miR-297a-5p
- mmu-miR-465c-5p
- mmu-miR-495-3p
- mmu-miR-3572-3p
- mmu-miR-466b-3p
- mmu-miR-539-3p
